Set: GABA receptor activity (GO:0016917)
Species: Caenorhabditis elegans
Database: WormEnrichr library Coexpression Predicted GO Molecular Function 2018
Set type: genes predicted for the term from their co-expression with genes already linked to it

Genes (200):
aat-5 abts-3 acr-12 acr-2 aex-3 aex-6 aldo-1 amt-3 arrd-17 avr-14 cal-4 camt-1 cat-1 cca-1 ccb-1 cccp-1 cdk-14 cdkl-1 cest-19 cfi-1 cha-1 che-7 cho-1 cka-2 ckk-1
ckr-2 clip-1 cmk-1 cpna-4 cpna-5 daf-37 deg-3 dgk-1 dkf-2 dlk-1 dop-1 dop-2 dop-3 dop-5 dyn-1 eat-4 egl-19 egl-2 egl-21 egl-23 egl-3 egl-36 egl-47 exp-2 F10E7.9
F21D12.3 F43C9.2 flp-1 flp-11 flp-18 flp-7 flp-9 gar-1 gar-2 gbb-1 gbb-2 glc-3 glr-1 glr-3 glr-5 gnrr-4 gpa-14 gpa-2 gpa-3 gpa-7 gpcp-1 H10E21.5 hif-1 ida-1 inx-1
irk-1 jnk-1 kcc-2 kcnl-1 kcnl-2 kcnl-3 kcnl-4 kin-2 kin-29 klp-4 klu-1 klu-2 kvs-1 kvs-2 kvs-3 lev-1 lgc-30 lgc-38 lgc-39 lgc-4 lgc-41 lgc-46 lgc-50 lgc-56 lgc-57
lgc-58 lin-14 lron-14 M03C11.1 marc-5 mca-3 mec-1 mec-17 mec-3 mec-4 mec-7 mef-2 mgl-2 mgl-3 mod-1 ncx-4 ncx-5 nep-2 nhr-6 nmr-1 npr-16 npr-18 npr-27 npr-28 npr-3
pde-1 pde-4 pde-6 pdfr-1 pitp-1 pkc-1 plc-1 ptl-1 ptp-3 rab-3 rab-37 sad-1 saeg-1 sbt-1 scd-2 seb-3 ser-2 ser-7 shk-1 shl-1 shw-1 slo-1 slo-2 snt-1 snt-3
snt-4 snt-5 snt-7 sta-1 sulp-1 syd-1 tag-180 tax-6 tba-5 tbc-16 tbc-18 tbc-8 tig-2 tmc-1 tom-1 tpa-1 trk-1 trp-1 trp-2 twk-17 twk-29 twk-39 twk-43 twk-7 twnk-1
tyra-3 ubc-17 ubc-21 unc-10 unc-103 unc-104 unc-13 unc-14 unc-18 unc-2 unc-25 unc-31 unc-36 unc-43 unc-47 unc-49 unc-58 unc-7 unc-73 unc-77 unc-8 unc-80 unc-9 zfh-2 zyx-1
